GO term: dGTP catabolic process
Species: Drosophila melanogaster
Database: Gene Ontology annotations
Description: The chemical reactions and pathways resulting in the breakdown of dGTP, guanosine triphosphate.
Identifier: GO:0006203
Synonyms: dGTP breakdown; dGTP catabolism; dGTP degradation
Parent terms: is a purine deoxyribonucleotide catabolic process; is a deoxyribonucleoside triphosphate catabolic process; is a purine deoxyribonucleoside triphosphate catabolic process; is a dGTP metabolic process
Aspect: biological process
Evidence codes: IBA biological aspect of ancestor

Genes annotated directly (1):
- fal (falten): involved in, IBA
